# Muscular Dystrophies

Organism: Homo sapiens
Source: Harmonizome dataset HuGE Navigator Gene-Phenotype Associations
Set type: phenotype
Association: gene-phenotype associations by automated GWAS curation
Measurement: genetic association by text-mining

Genes (10):
PABPN1 CAPN3 POMT2 MT-TL1 POMGNT1 POMT1 FKRP DMD FKTN LARGE1
